# ZSCAN4 (zinc finger and SCAN domain containing 4)

Organism: Homo sapiens
Source: ChEA3 tissue library, urinary
Content: genes co-expressed with the factor in samples of this tissue

Co-expressed genes (300):
AC005752.10, ARMC10, RP11-8L18.2, HIGD1C, RP11-435P24.2, CTD-2290C23.1, LAMTOR3P2, RP11-161H23.8, VDAC1P4, RP11-667M19.1, KRT8P41, CBX3P3, USP9YP10, RP13-210D15.8, OR13I1P, NTAN1P2, BASP1P1, RP1-292B18.1, MRPL49P1, KCTD9P3, RP11-820K3.2, RP4-814D15.2, TEX56P, MTND6P18, KLRC1,
RP1-95L4.3, RPL12P44, XIAP, DYNLL1P2, MTND5P22, CMB9-22P13.1, RP11-359M6.2, RP11-617J18.1, RP11-665E10.1, PRSS37, CAPN12, CATSPER2P1, RP11-2J18.1, EXPH5, AC012454.4, KB-1980E6.2, MTND2P9, SLC24A5, RP11-10A14.8, APOOP1, RP11-346I3.2, RPS19P3, KCNG4, SLC16A7, MOG,
RP11-365F18.3, RP11-290L7.5, AC091493.1, CELF1, RP11-694O4.1, MTFMT, RP11-575G13.3, SPATA1, RPL23AP12, SAMD7, FGFR1OP2, HRH4, RP11-157B13.1, RP11-157B13.14, LDHAL6A, HNRNPA1P3, TAF9BP1, SYCP3, AC084290.2, AC008914.1, RP11-98H4.1, OR6K1P, AC008850.3, RP11-318G8.1, OR10R3P,
LRRC57, RP11-583F2.1, FFAR4, RHOXF2, INGX, PCLAF, FNIP2, C6orf163, CTD-2206G10.2, ATAD5, WDR93, RP11-358L22.2, RP1-190J20.2, RP11-68I18.2, RP11-585K6.2, MTND4P15, ETFBKMT, IFIT5, PLA2G12A, PGM5P4, RP11-737F10.1, UVSSA, RP11-83A24.1, RBPJP2, RP11-192H23.4,
ELOCP32, AC016753.1, NUCLEOLINP1, FABP5P4, ALKAL2, PIGB, AMER3, CTD-2014N11.1, RPS26P8, CEPT1, SOX6, CREBRF, RP11-1029F8.1, RPS7P8, USP9YP3, MAB21L3, GUSBP3, NDUFAB1P1, RP11-457I16.4, RP11-24B13.2, B3GNT6, RP11-950K24.2, NEK5, RBMY2YP, NPAP1P4,
DNAJB14, SPATA31A7, UBE2V1P5, AC131263.1, RP11-15E18.3, LINC03042, NFATC2IP, RP11-169K19.1, RPS6KA5, SNTB2, RPSAP36, RP11-209M4.1, PURA, RP11-528M18.3, DMAC1P1, AC016712.1, WIPF2, AC010150.1, CTD-3105H18.18, RUFY3, RP11-331G2.6, RP11-517A5.6, SGK3, ACER3, PDP2,
APOOL, AC084121.14, BANF1P1, TRIM13, STAG3L3, RSKR, PCDHGA6, CTD-2015H6.2, RP1-128M12.3, AC099799.1, RBM17P3, STAG3L2, RPS11P6, AC007347.1, RPL21P135, RP11-493E3.1, USP8, FHIT, TRAPPC2P4, RP11-730A19.5, IGHVII-20-3, WDR45, N4BP2L2, EXOG, AC068657.2,
RPL23AP58, WDR11, VAMP2, PCNX4, BNIP3P28, LRRTM2, MSI2, LL0XNC01-73E8.1, RP11-15E18.5, OFD1P4Y, PRSS27, MTND4P30, MC5R, HMGB1P7, TSHR, MGC2752, SLC35A3, DMAC2L, POC1B, ZNF665, FGD4, IGSF6, NAP1L6P, DRC12, RPL31P61,
RP11-99A14.1, RP11-162A12.3, CYP1A2, GFOD2, GNG10P1, ZNF396, RP11-339B9.1, MARVELD3, SPPL2A, LAGE3P1, CTD-2026D20.3, MTND6P24, ZNF563, AL023875.1, SCRG1, TTPAL, ZNF493, PTP4A2, RSPH4A, CD300LD, RNF115, ZNF451, AC013470.8, KCNH5, CDH18,
RP11-32B5.2, CTC-543D15.1, AKR1D1, RP11-362F19.2, AC009237.10, MOGAT3, TRIML2, ACTR3C, PLEKHA5, RNF113B, RP11-719C20.1, RP11-229C3.4, ABHD18, MLANA, TTC16, INSYN2A, ZNG1E, CEACAM22P, CTC-559E9.6, ARID1B, AC003682.17, WSB1, BLNK, HNRNPA3P9, RP11-1085N6.1,
MAST4, ZNF321P, ARL17B, ANKRD12, RWDD4P1, CDH7, CIBAR1P2, RP13-93L13.1, SFT2D2, RP11-453N3.1, CNR2, HYCC2, PIAS2, FBXL18, SDR16C6P, MAP3K13, CDC20B, RP11-719K4.7, MKRN9P, RP3-499B10.3, DNAJC19P4, RP11-483G21.3, NME9, RP4-728D4.3, KRTAP9-6,
AC009060.1, GRK4, AAK1, SCYL3, ERN2, RP11-32P22.1, PRSS55, CTD-2521M24.4, PLEKHA1, LSM3P5, GDAP2, UBE2W, TTPA, GOSR1, SNRPGP14, MTND5P26, RP3-415N12.1, TRPM3, SH3BP2, AL365202.1, CTC-479C5.12, DPY19L1P1, CTB-50L17.14, TCF23, MTND6P12
